Cop9 signalosome complexes (COP9-C)
Drosophila melanogaster, FlyBase gene groups

Identifier: FBgg0001828
Child terms with annotated genes: Cop9 signalosome complex - testis-specific variant (COP9-T) (8); Cop9 signalosome (COP9) (8)

Cop9 signalosome complex - testis-specific variant (COP9-T) (8):
- CSN3 (COP9 signalosome subunit 3)
- CSN8 (COP9 signalosome subunit 8)
- CSN4 (COP9 signalosome subunit 4)
- alien (alien)
- CSN1a (COP9 signalosome subunit 1a)
- CSN7 (COP9 signalosome subunit 7)
- CSN5 (COP9 signalosome subunit 5)
- CSN6 (COP9 signalosome subunit 6)

Cop9 signalosome (COP9) (8):
CSN3, CSN7, CSN5, CSN8, alien, CSN6, CSN1b, CSN4
